brain nucleus
Mus musculus, Alliance of Genome Resources curated wild-type expression

Identifier: EMAPA:35185
Parent terms: part of brain gray matter
Child terms with annotated genes: caudate nucleus (15); lentiform nucleus (3); head of caudate nucleus (1); tail of caudate nucleus (1); accumbens nucleus (80); brainstem nucleus (408); anterior olfactory nucleus (76); central lateral thalamic nucleus (13); deep cerebellar nucleus (158); dorsal lateral geniculate nucleus (54); endopiriform nucleus (26); hypothalamic nucleus (192); lateral geniculate nucleus (97); lateral habenular nucleus (54); lateral mammillary nucleus (7); lateral septal nucleus (27); medial habenular nucleus (111); medial mammillary nucleus (9); medial preoptic nucleus (21); medial septal nucleus (14); paracentral nucleus (4); parafascicular nucleus (27); periolivary nucleus (3); subthalamic nucleus (22); suprachiasmatic nucleus (56); supramammillary nucleus (7); supraoptic nucleus (20); thalamic nucleus (237); tuberomammillary nucleus (1); ventral lateral geniculate nucleus (39); amygdaloid nucleus (103); peripeduncular nucleus (4); nucleus of anterior commissure (2)
Aspect: anatomical structure
Further genes annotated only to more specific terms: 723

Genes expressed here (55):
- Adam11 (a disintegrin and metallopeptidase domain 11): (TS28, RNA in situ) PMID:12088751
- Agrn (agrin): (TS26, knock-in reporter) PMID:11018052
- Aldh1a1 (aldehyde dehydrogenase family 1, subfamily A1): (TS28, RNA in situ) PMID:11744377
- Bmp6 (bone morphogenetic protein 6): (TS27, immunohistochemistry) PMID:8421061
- Cadm1 (cell adhesion molecule 1): (TS22, RNA in situ) PMID:11711859
- Capn5 (calpain 5): (TS22, knock-in reporter) PMID:14749380
- Cdh8 (cadherin 8): (TS22, RNA in situ) PMID:9022055
- Clu (clusterin): (TS28, RNA in situ) PMID:18620027
- Cul5 (cullin 5): (TS22, knock-in reporter) PMID:30269386; (TS24, knock-in reporter) PMID:30269386
- Dag1 (dystroglycan 1): (TS28, immunohistochemistry) PMID:15351499
- Dlx2 (distal-less homeobox 2): (TS21, RNA in situ) PMID:17804629
- Dyrk1a (dual-specificity tyrosine phosphorylation regulated kinase 1a): (TS28, immunohistochemistry) PMID:9878567
- Epha7 (Eph receptor A7): (TS27, immunohistochemistry) PMID:10640695
- Epop (elongin BC and polycomb repressive complex 2 associated protein): (TS20, RNA in situ) PMID:23180766
- Fktn (fukutin): (TS28, immunohistochemistry) PMID:15351499
- Flt3 (FMS-like tyrosine kinase 3): (TS28, RNA in situ) PMID:7917833
- Fto (FTO alpha-ketoglutarate dependent dioxygenase): (TS21, RNA in situ) PMID:18256137
- H2-M3 (histocompatibility 2, M region locus 3): (TS28, RNA in situ) PMID:26040564
- Irx1 (Iroquois homeobox 1): (TS28, RNA in situ) PMID:37298722
- Isl1 (ISL1 transcription factor, LIM/homeodomain): (TS20, RNA in situ) PMID:19210786
- Kirrel3 (kirre like nephrin family adhesion molecule 3): (TS25, RNA in situ) PMID:15908127
- Lhx6 (LIM homeobox protein 6): (TS22, RNA in situ) PMID:10393337; (TS21, RNA in situ) PMID:10393337
- Lhx9 (LIM homeobox protein 9): (TS24, RNA in situ) PMID:24405572
- Mc1r (melanocortin 1 receptor): (TS27, RNA in situ) PMID:29316344
- Ndn (necdin, MAGE family member): (TS23, immunohistochemistry) PMID:10965153
- Nell2 (NEL-like 2): (TS22, RNA in situ) PMID:30881290
- Nipa1 (non imprinted in Prader-Willi/Angelman syndrome 1 homolog (human)): (TS28, RNA in situ) PMID:20029941
- Pax6 (paired box 6): (TS21, RNA in situ) PMID:17804629; (TS26, RNA in situ) PMID:11050125
- Pcdh7 (protocadherin 7): (TS27, RNA in situ) PMID:15905963
- Pcdha: (TS22, RNA in situ) PMID:19625505
- Plxna1 (plexin A1): (TS24, RNA in situ) PMID:11241833
- Plxna2 (plexin A2): (TS24, RNA in situ) PMID:11241833
- Plxna3 (plexin A3): (TS24, RNA in situ) PMID:11241833
- Pou4f1 (POU domain, class 4, transcription factor 1): (TS22, RNA in situ) PMID:37298722
- Prkn (parkin RBR E3 ubiquitin protein ligase): (TS23, RNA in situ) PMID:15063093; (TS22, immunohistochemistry) PMID:15063093; 6 more
- Ptprd (protein tyrosine phosphatase receptor type D): (TS28, immunohistochemistry) PMID:27026654
- Rgma (repulsive guidance molecule family member A): (TS25, RNA in situ) PMID:14749425
- Rgmb (repulsive guidance molecule family member B): (TS25, RNA in situ) PMID:14749425
- Rpgrip1l (Rpgrip1-like): (TS21, RNA in situ) PMID:18256137
- Satb1 (special AT-rich sequence binding protein 1): (TS26, immunohistochemistry) PMID:22623674
- Sema6a (sema domain, transmembrane domain (TM), and cytoplasmic domain, (semaphorin) 6A): (TS24, RNA in situ) PMID:9204478
- Slc29a4 (solute carrier family 29 (nucleoside transporters), member 4): (TS28, RNA in situ) PMID:17408864
- Snca (synuclein, alpha): (TS20, immunohistochemistry) PMID:19885730; (TS24, immunohistochemistry) PMID:19885730; 2 more
- Sorcs3 (sortilin-related VPS10 domain containing receptor 3): (TS22, RNA in situ) PMID:24715575
- Srgap1 (SLIT-ROBO Rho GTPase activating protein 1): (TS20, RNA in situ) PMID:19137586; (TS21, RNA in situ) PMID:19137586
- Srgap2 (SLIT-ROBO Rho GTPase activating protein 2): (TS20, RNA in situ) PMID:19137586; (TS21, RNA in situ) PMID:19137586
- Srgap3 (SLIT-ROBO Rho GTPase activating protein 3): (TS21, RNA in situ) PMID:19137586; (TS20, RNA in situ) PMID:19137586
- Sst (somatostatin): (TS26, immunohistochemistry) PMID:22623674
- Tbr1 (T-box brain transcription factor 1): (TS26, immunohistochemistry) PMID:22623674; (TS26, RNA in situ) PMID:11050125
- Th (tyrosine hydroxylase): (TS20, immunohistochemistry) PMID:23180766
- Tubb3 (tubulin, beta 3 class III): (TS20, immunohistochemistry) PMID:19885730
- Wfs1 (wolframin ER transmembrane glycoprotein): (TS28, RNA in situ) PMID:24694561
- Zeb2 (zinc finger E-box binding homeobox 2): (TS22, RNA in situ) PMID:16957952
- Zic1 (zinc finger protein of the cerebellum 1): (TS24, RNA in situ) PMID:11756505
- Zic2 (zinc finger protein of the cerebellum 2): (TS24, RNA in situ) PMID:11756505
